# Yaba-like disease virus 82R protein (gene: 82R)

Organism: Homo sapiens
Source: Enrichr library Virus-Host PPI P-HIPSTer 2020
Set type: human proteins that interact, or are predicted to interact, with a virus or viral protein
Resource: http://phipster.org/

Genes (13):
RAB23 STAT3 RALA GRB2 PAICS NDUFA9 ATM SLC26A3 RAB27A PSMD4 BRCA1 SRC RAB27B
